Organism: Homo sapiens
Source: Harmonizome dataset Pathway Commons Protein-Protein Interactions
Set type: interacting protein
Association: protein-protein associations from low-throughput or high-throughput protein-protein interaction data
Measurement: association by data aggregation

Genes (393):
ACLY, ADD1, ADD3, AIMP1, AIMP2, ALKBH5, ALYREF, ANKRD30B, API5, APOBEC1, ASF1A, ASPH, ATIC, AUH, BCLAF1, BPIFC, BUD23, BYSL, C19orf53, C1QBP, CALD1, CAMSAP3, CAPRIN1, CCAR1, CCDC88C,
CDC5L, CELF2, CHCHD1, CIRBP, COBLL1, CPSF1, CPSF2, CPSF6, CPSF7, CRYZ, CSDE1, CTNND1, CWF19L1, DARS1, DAZAP1, DBR1, DDX1, DDX17, DDX18, DDX21, DDX3X, DDX3Y, DDX42, DDX5, DDX54,
DDX6, DECR1, DECR2, DHRS2, DHX15, DHX37, DHX9, DIS3, DKC1, DNAJC9, DPY30, DRG1, DTYMK, DUS3L, EEF1E1, EFTUD2, EHHADH, EIF2S1, EIF2S2, EIF2S3, EIF3A, EIF3C, EIF3E, EIF3F, EIF4B,
EIF4G1, EIF4H, ELAVL1, EMG1, EML4, EPB41L2, EPB41L5, EPRS1, ERI1, EWSR1, EXOSC4, EXOSC5, EXOSC6, EXOSC7, EXOSC9, FASTKD2, FBL, FEN1, FMR1, FN1, FUBP1, FUBP3, FUS, FXR1, G3BP1,
G3BP2, GAR1, GEMIN2, GEMIN5, GTF2B, GTF2E2, GTF2I, GUF1, H1-0, H1-4, H3-3A, H4C6, HDLBP, HEXIM1, HEXIM2, HKDC1, HMGB1, HMGB2, HMGB3, HNF1A, HNF4A, HNRNPA0, HNRNPA1, HNRNPA2B1, HNRNPA3,
HNRNPAB, HNRNPD, HNRNPDL, HNRNPF, HNRNPH1, HNRNPH3, HNRNPK, HNRNPL, HNRNPLL, HNRNPM, HNRNPR, HNRNPU, HSDL2, HSPA1B, HSPA8, HSPA9, IARS1, IGF2BP1, IGF2BP2, IGF2BP3, IK, ILF2, ILF3, INTS3, ISY1,
KARS1, KHDRBS1, KHSRP, KPNB1, LAD1, LARS1, LDHA, LIG3, LIN28B, LRPPRC, LRRC59, LSM1, LSM14A, LSM14B, LSM2, LSM3, LSM4, LSM6, LSM7, LUC7L, LUC7L2, LYZ, MAP4, MARCKS, MARCKSL1,
MARK2, MARS1, MATR3, MCM3, MCM5, MGME1, MICU1, MOGS, MPG, MPHOSPH10, MRPS23, MRPS9, MSH2, MSH6, MSI2, MTDH, MTHFD1, MTHFD1L, MTREX, NAA38, NELFB, NELFE, NFATC2IP, NME4, NMT1,
NOA1, NOB1, NOLC1, NONO, NOP9, NPLOC4, NSUN2, NUCLEOLIN, NUDT21, NXF1, PABPN1, PARP1, PBXIP1, PCBP1, PCBP2, PDF, PECR, PEG10, PEG3, PES1, PLK1, PNN, POLD1, POLDIP3, POLR1C,
POLR2E, POLR2H, POLR3A, POLR3C, POLR3D, POLR3E, POLRMT, POP5, PPP1CA, PPP1R10, PRKDC, PRPF19, PRPF31, PRRC2A, PSPC1, PTBP1, PTBP3, PUF60, PUS7, QARS, QKI, RARS1, RBM10, RBM12, RBM14,
RBM15, RBM19, RBM27, RBM3, RBM39, RBM42, RBMX, RECQL, RFC1, RFC4, RNASEH1, RNMT, RPL17, RPL22, RPL23, RPL23A, RPL24, RPL26, RPL26L1, RPL27A, RPL3, RPL31, RPL35, RPL36A, RPL38,
RPL5, RPL8, RPP30, RPS10, RPS11, RPS12, RPS13, RPS14, RPS15A, RPS17, RPS18, RPS2, RPS23, RPS24, RPS25, RPS26, RPS27, RPS28, RPS29, RPS3, RPS3A, RPS4X, RPS4Y2, RPS6, RPS7,
RPS8, RPS9, RRP12, RSL1D1, RTCA, RTCB, RTRAF, SART1, SDAD1, SERBP1, SF1, SF3A1, SF3A3, SF3B1, SF3B2, SF3B3, SFPQ, SGPL1, SHMT2, SLIRP, SMARCAL1, SMARCC1, SMU1, SND1, SNRNP200,
SNRPA1, SNRPB2, SNRPD1, SNRPD2, SNRPD3, SPATS2L, SREK1, SRP14, SRP9, SRRT, SRSF1, SRSF11, SRSF2, SRSF3, SRSF4, SRSF5, SRSF6, SRSF7, SSB, SSBP1, STRAP, SUB1, SUPT5H, SYNCRIP, SYNE1,
TAF15, TARDBP, TBL2, TFAM, TFPI, THRAP3, TIA1, TIAL1, TMEM214, TNPO2, TOX4, TRA2B, TRIM25, TRIM28, TRMT112, TRMT6, TRMT61A, TSLIG2, TSLIG3A, TSLIG3B, TUBB, U2AF1, U2AF2, UBAP2L, UPF1,
USP10, USP39, USP7, XRCC1, XRCC5, XRCC6, XRN2, YBX1, YBX3, YTHDF1, YTHDF2, YTHDF3, ZC2HC1A, ZC3H15, ZC3H4, ZC3HAV1, ZNF787, ZRANB2

Gene list: A1CF
APOBEC1 complementation factor. Mammalian apolipoprotein B mRNA undergoes site-specific C to U deamination, which is mediated by a multi-component enzyme complex containing a minimal core composed of APOBEC-1 and a complementation factor encoded by this gene. The gene product has three non-identical RNA recognition motifs and belongs to the hnRNP R family of RNA-binding proteins. It has been proposed that this complementation factor functions as an RNA-binding subunit and docks APOBEC-1 to deaminate the upstream cytidine. Studies suggest that the protein may also be involved in other RNA editing or RNA processing events. Several transcript variants encoding a few different isoforms have been found for this gene. [provided by RefSeq, Nov 2010] (NCBI Entrez Gene Database, 29974)
Link: http://www.ncbi.nlm.nih.gov/gene/29974
